Organism: Homo sapiens
Source: Human Reference Atlas ASCT+B tables
Organ: bone marrow
References: https://doi.org/10.1073/pnas.172384399

Gene markers (6):
- BCL7A (BAF chromatin remodeling complex subunit BCL7A)
- CD24 (CD24 molecule)
- FCRLA (Fc receptor like A)
- IGLL5 (immunoglobulin lambda like polypeptide 5)
- SOX4 (SRY-box transcription factor 4)
- TCL1A (TCL1 family AKT coactivator A)

Protein markers (11):
CD11c+/lo CD123- CD14- CD141hi CD16- CD19- CD1c-/lo CD3- CD56- CLEC9A+ HLA-DR+

Cell type: transitional B cell, bone marrow
Located in: Bone marrow
